# tipifarnib

Organism: Homo sapiens
Source: Probes & Drugs

Targets (5):
- FNTA (farnesyltransferase, CAAX box, subunit alpha): inhibitor; biochemical pActivity 9.05; cellular pActivity 7.9; drug target
- CYP3A4 (cytochrome P450 family 3 subfamily A member 4): biochemical pActivity 5.58
- PGGT1B (protein geranylgeranyltransferase type I subunit beta): biochemical pActivity 5.0
- FDPS (farnesyl diphosphate synthase): inhibitor
- FNTB (farnesyltransferase, CAAX box, subunit beta): inhibitor; biochemical pActivity 9.05; cellular pActivity 7.9; drug target
